Organism: Caenorhabditis elegans
Source: WormEnrichr library GO Molecular Function 2018
Set type: genes annotated to a Gene Ontology molecular function

Genes (28):
comt-5, nsun-5, M04B2.4, comt-1, strm-1, H06I04.3, anmt-1, Y48E1C.2, comt-3, anmt-3, Y17G7B.18, coq-3, nsun-4, F45G2.9, comt-4, pmt-2, henn-1, nsun-1, gcst-1, mtq-2, metl-2, anmt-2, nsun-2, H20J04.9, comt-2,
R74.7, C04F5.8, homt-1

Set: methyltransferase activity (GO:0008168)
